Structure: branchiostegal membrane
Species: Danio rerio
Database: Alliance of Genome Resources curated wild-type expression
Description: The portion of tissue forming the membrane connecting the branchiostegals and enclosing the gill chamber.
Identifier: ZFA:0000319
Synonyms: branchiostegal membranes
Parent terms: is a anatomical entity; is a portion of tissue; part of gill
Aspect: zebrafish anatomy

Genes expressed here (1):
- dlx3b (distal-less homeobox 3b): (Larval:Protruding-mouth, RNA in situ) PMID:16534783
